Organism: Homo sapiens
Source: miEAA, KEGG mature

microRNAs (1216):
hsa-miR-1296-5p, hsa-miR-4725-5p, hsa-miR-378f, hsa-miR-6716-5p, hsa-miR-3184-5p, hsa-miR-939-3p, hsa-miR-204-5p, hsa-miR-222-3p, hsa-miR-4261, hsa-miR-940, hsa-miR-3692-5p, hsa-miR-7-5p, hsa-miR-6780a-5p, hsa-miR-4468, hsa-let-7a-3p, hsa-miR-6739-5p, hsa-miR-151a-3p, hsa-miR-6758-5p, hsa-miR-563, hsa-miR-8085, hsa-miR-4720-3p, hsa-miR-651-3p, hsa-miR-6733-5p, hsa-miR-429, hsa-miR-134-5p,
hsa-miR-1288-5p, hsa-miR-21-5p, hsa-miR-4699-3p, hsa-miR-365a-5p, hsa-miR-6762-3p, hsa-miR-3150a-3p, hsa-miR-1268a, hsa-miR-3681-3p, hsa-miR-1247-3p, hsa-miR-676-5p, hsa-miR-6859-5p, hsa-miR-642a-3p, hsa-miR-8054, hsa-miR-376c-3p, hsa-miR-1281, hsa-miR-29b-1-5p, hsa-miR-6891-3p, hsa-miR-519c-3p, hsa-miR-29c-3p, hsa-miR-4786-5p, hsa-miR-548h-5p, hsa-miR-519d-3p, hsa-miR-6077, hsa-miR-4254, hsa-miR-3936,
hsa-miR-6867-5p, hsa-miR-6824-3p, hsa-miR-362-5p, hsa-miR-515-5p, hsa-miR-548c-5p, hsa-miR-211-5p, hsa-miR-3183, hsa-miR-4689, hsa-miR-2054, hsa-miR-4270, hsa-miR-4480, hsa-miR-4644, hsa-miR-564, hsa-miR-16-2-3p, hsa-miR-4500, hsa-miR-34b-3p, hsa-miR-495-3p, hsa-miR-6779-5p, hsa-miR-1197, hsa-miR-548an, hsa-miR-3163, hsa-miR-6845-3p, hsa-miR-6885-3p, hsa-miR-8068, hsa-miR-5089-3p,
hsa-miR-128-3p, hsa-miR-3157-3p, hsa-miR-625-3p, hsa-miR-4762-5p, hsa-miR-7151-3p, hsa-miR-323a-3p, hsa-miR-5690, hsa-miR-7152-5p, hsa-miR-15a-5p, hsa-miR-2110, hsa-miR-4717-5p, hsa-miR-608, hsa-miR-512-5p, hsa-miR-202-5p, hsa-miR-4684-5p, hsa-miR-653-3p, hsa-miR-3119, hsa-miR-3927-3p, hsa-miR-6778-3p, hsa-miR-3658, hsa-miR-421, hsa-miR-5703, hsa-miR-4516, hsa-miR-6515-3p, hsa-miR-6791-3p,
hsa-miR-450a-2-3p, hsa-miR-526b-5p, hsa-miR-182-3p, hsa-miR-485-5p, hsa-miR-205-3p, hsa-miR-1271-5p, hsa-miR-500b-3p, hsa-miR-544a, hsa-miR-877-3p, hsa-miR-191-5p, hsa-miR-4537, hsa-miR-361-5p, hsa-let-7b-5p, hsa-miR-518d-5p, hsa-miR-646, hsa-miR-4292, hsa-miR-33a-5p, hsa-miR-6893-3p, hsa-miR-8076, hsa-miR-4726-5p, hsa-miR-4723-3p, hsa-miR-4639-5p, hsa-miR-378a-5p, hsa-miR-375-3p, hsa-miR-523-5p,
hsa-miR-4638-3p, hsa-miR-603, hsa-miR-4295, hsa-miR-6784-3p, hsa-miR-1257, hsa-let-7b-3p, hsa-miR-3907, hsa-miR-2861, hsa-miR-5193, hsa-miR-513a-5p, hsa-miR-548bb-5p, hsa-miR-4666a-5p, hsa-miR-139-5p, hsa-miR-1200, hsa-miR-585-3p, hsa-miR-425-3p, hsa-miR-192-5p, hsa-miR-122-5p, hsa-miR-575, hsa-miR-1276, hsa-miR-645, hsa-miR-1908-3p, hsa-miR-615-3p, hsa-miR-6869-5p, hsa-miR-4652-3p,
hsa-miR-130b-5p, hsa-miR-6731-5p, hsa-miR-6506-5p, hsa-miR-122b-3p, hsa-miR-591, hsa-miR-224-5p, hsa-miR-513c-5p, hsa-miR-221-3p, hsa-miR-3922-5p, hsa-miR-3169, hsa-miR-4253, hsa-miR-4418, hsa-miR-622, hsa-miR-550a-3-5p, hsa-miR-6769b-3p, hsa-miR-6511a-3p, hsa-miR-1825, hsa-miR-548h-3p, hsa-let-7c-3p, hsa-miR-6888-3p, hsa-miR-6807-5p, hsa-miR-95-3p, hsa-miR-514a-5p, hsa-miR-340-5p, hsa-miR-4795-5p,
hsa-miR-1295b-5p, hsa-miR-199a-5p, hsa-miR-873-5p, hsa-miR-4310, hsa-miR-1262, hsa-miR-3619-5p, hsa-miR-376a-3p, hsa-miR-4424, hsa-miR-132-3p, hsa-miR-4756-3p, hsa-miR-98-3p, hsa-miR-6736-5p, hsa-miR-1299, hsa-miR-758-5p, hsa-miR-335-3p, hsa-miR-26a-1-3p, hsa-miR-663a, hsa-miR-103a-2-5p, hsa-miR-8063, hsa-miR-1294, hsa-miR-4722-5p, hsa-miR-7973, hsa-miR-658, hsa-miR-500a-5p, hsa-miR-1-3p,
hsa-miR-100-5p, hsa-miR-7160-5p, hsa-miR-4778-3p, hsa-miR-3682-5p, hsa-miR-4668-5p, hsa-miR-34a-5p, hsa-miR-499a-3p, hsa-miR-6867-3p, hsa-miR-378c, hsa-miR-5589-3p, hsa-miR-4490, hsa-miR-548aq-5p, hsa-miR-1233-5p, hsa-miR-3187-3p, hsa-miR-4276, hsa-miR-5701, hsa-miR-6831-5p, hsa-miR-5572, hsa-miR-149-5p, hsa-miR-548l, hsa-miR-6134, hsa-miR-4519, hsa-miR-214-3p, hsa-miR-27a-5p, hsa-miR-4504,
hsa-miR-200a-3p, hsa-miR-539-5p, hsa-miR-1243, hsa-miR-650, hsa-miR-6838-5p, hsa-miR-18a-5p, hsa-miR-26a-5p, hsa-miR-141-3p, hsa-miR-655-5p, hsa-miR-3155b, hsa-miR-323a-5p, hsa-miR-548bb-3p, hsa-miR-4666a-3p, hsa-miR-505-3p, hsa-miR-378e, hsa-miR-6878-5p, hsa-miR-4457, hsa-miR-423-5p, hsa-miR-4672, hsa-miR-548g-5p, hsa-miR-20b-5p, hsa-miR-5195-3p, hsa-miR-374a-5p, hsa-miR-3126-5p, hsa-miR-6086,
hsa-miR-6738-5p, hsa-miR-548o-5p, hsa-miR-542-3p, hsa-miR-448, hsa-miR-433-5p, hsa-miR-6848-3p, hsa-miR-569, hsa-miR-409-3p, hsa-let-7g-5p, hsa-miR-4496, hsa-miR-3973, hsa-miR-99b-5p, hsa-miR-2276-3p, hsa-miR-587, hsa-miR-4686, hsa-miR-3159, hsa-miR-5688, hsa-miR-1272, hsa-miR-2392, hsa-miR-557, hsa-miR-3685, hsa-miR-3160-3p, hsa-miR-371b-3p, hsa-miR-411-5p, hsa-miR-517-5p,
hsa-miR-6796-3p, hsa-miR-5587-5p, hsa-miR-4673, hsa-miR-1248, hsa-miR-550a-5p, hsa-miR-6771-5p, hsa-miR-498-5p, hsa-miR-654-5p, hsa-miR-6720-5p, hsa-miR-371a-3p, hsa-miR-548au-3p, hsa-miR-4281, hsa-miR-381-3p, hsa-miR-193b-3p, hsa-miR-6799-5p, hsa-miR-526a-5p, hsa-miR-15b-5p, hsa-miR-6881-3p, hsa-miR-548am-5p, hsa-miR-4305, hsa-miR-6818-5p, hsa-miR-224-3p, hsa-miR-124-5p, hsa-miR-6888-5p, hsa-miR-1470,
hsa-miR-330-3p, hsa-miR-7515, hsa-miR-144-5p, hsa-miR-487a-3p, hsa-miR-4711-5p, hsa-miR-6857-5p, hsa-miR-193a-5p, hsa-miR-5088-3p, hsa-miR-4632-3p, hsa-miR-3188, hsa-miR-221-5p, hsa-miR-4763-5p, hsa-miR-4694-3p, hsa-miR-3125, hsa-miR-4320, hsa-miR-3154, hsa-miR-4804-3p, hsa-miR-154-3p, hsa-miR-519a-5p, hsa-miR-4690-3p, hsa-miR-1244, hsa-miR-4446-5p, hsa-miR-503-5p, hsa-miR-330-5p, hsa-miR-4716-3p,
hsa-miR-6810-5p, hsa-miR-1252-5p, hsa-miR-378h, hsa-miR-539-3p, hsa-miR-548aj-5p, hsa-miR-3173-3p, hsa-miR-19b-3p, hsa-miR-5011-5p, hsa-miR-4715-5p, hsa-miR-6813-5p, hsa-miR-28-5p, hsa-miR-3613-3p, hsa-miR-5586-3p, hsa-miR-7162-3p, hsa-miR-6849-3p, hsa-miR-548n, hsa-miR-548ae-5p, hsa-miR-4667-3p, hsa-miR-6512-3p, hsa-miR-342-3p, hsa-miR-6791-5p, hsa-miR-107, hsa-miR-98-5p, hsa-miR-505-5p, hsa-miR-4685-5p,
hsa-miR-4747-5p, hsa-miR-522-3p, hsa-miR-548y, hsa-miR-1238-3p, hsa-miR-141-5p, hsa-miR-548w, hsa-miR-5571-3p, hsa-miR-196b-3p, hsa-miR-296-3p, hsa-miR-3202, hsa-miR-4781-3p, hsa-miR-4789-3p, hsa-miR-558, hsa-miR-339-5p, hsa-miR-1202, hsa-miR-4482-5p, hsa-miR-4517, hsa-miR-4287, hsa-miR-380-5p, hsa-miR-6807-3p, hsa-miR-6818-3p, hsa-miR-6741-3p, hsa-miR-1207-5p, hsa-miR-5009-3p, hsa-miR-4768-3p,
hsa-miR-588, hsa-miR-6787-3p, hsa-miR-1915-5p, hsa-miR-6883-3p, hsa-miR-487b-3p, hsa-miR-708-3p, hsa-miR-605-5p, hsa-miR-6866-3p, hsa-miR-2467-3p, hsa-miR-7113-5p, hsa-miR-509-5p, hsa-miR-618, hsa-miR-19a-3p, hsa-miR-595, hsa-miR-6499-3p, hsa-miR-6090, hsa-miR-6768-3p, hsa-miR-374b-5p, hsa-miR-30e-3p, hsa-miR-449a, hsa-miR-548ay-5p, hsa-miR-6859-3p, hsa-miR-624-5p, hsa-miR-2117, hsa-miR-548av-5p,
hsa-miR-149-3p, hsa-miR-4691-3p, hsa-miR-675-5p, hsa-miR-5589-5p, hsa-miR-6770-5p, hsa-miR-4328, hsa-miR-27a-3p, hsa-miR-584-3p, hsa-miR-5684, hsa-miR-4799-5p, hsa-miR-1179, hsa-miR-361-3p, hsa-miR-6817-3p, hsa-miR-302b-3p, hsa-miR-144-3p, hsa-miR-4682, hsa-miR-218-5p, hsa-miR-1305, hsa-miR-548ae-3p, hsa-miR-576-3p, hsa-miR-186-3p, hsa-miR-6083, hsa-miR-6511b-3p, hsa-miR-3130-5p, hsa-miR-145-5p,
hsa-miR-4289, hsa-miR-5706, hsa-miR-6861-5p, hsa-miR-548s, hsa-miR-18b-5p, hsa-miR-6835-3p, hsa-miR-135b-5p, hsa-miR-1912-3p, hsa-miR-195-3p, hsa-miR-5585-3p, hsa-miR-126-5p, hsa-miR-5582-5p, hsa-miR-190a-3p, hsa-miR-184, hsa-miR-202-3p, hsa-miR-616-5p, hsa-miR-223-3p, hsa-miR-4430, hsa-miR-744-5p, hsa-miR-7-1-3p, hsa-miR-496, hsa-miR-3688-3p, hsa-miR-25-5p, hsa-let-7f-1-3p, hsa-miR-6778-5p,
hsa-miR-499b-3p, hsa-miR-34c-5p, hsa-miR-4443, hsa-miR-3190-5p, hsa-miR-5591-3p, hsa-miR-6875-3p, hsa-miR-510-5p, hsa-miR-6130, hsa-miR-4746-3p, hsa-miR-4297, hsa-miR-3192-5p, hsa-miR-4433a-3p, hsa-miR-3927-5p, hsa-miR-4668-3p, hsa-miR-106b-5p, hsa-miR-3690, hsa-miR-1324, hsa-miR-92a-3p, hsa-miR-1827, hsa-miR-2115-3p, hsa-miR-7157-5p, hsa-miR-151a-5p, hsa-miR-339-3p, hsa-miR-3714, hsa-miR-145-3p,
hsa-miR-4441, hsa-miR-16-1-3p, hsa-miR-6765-5p, hsa-miR-8077, hsa-miR-1229-3p, hsa-miR-124-3p, hsa-miR-6770-3p, hsa-miR-548ah-5p, hsa-miR-6735-3p, hsa-miR-6088, hsa-miR-874-3p, hsa-miR-573, hsa-miR-378i, hsa-miR-4653-3p, hsa-miR-1249-5p, hsa-miR-486-5p, hsa-miR-5000-3p, hsa-miR-5571-5p, hsa-miR-937-5p, hsa-miR-3674, hsa-miR-548c-3p, hsa-miR-637, hsa-miR-3162-3p, hsa-miR-1976, hsa-miR-7847-3p,
hsa-miR-548ak, hsa-miR-7854-3p, hsa-miR-3925-3p, hsa-miR-452-3p, hsa-miR-365a-3p, hsa-miR-548u, hsa-miR-92b-3p, hsa-miR-148a-5p, hsa-miR-129-2-3p, hsa-miR-1908-5p, hsa-miR-6875-5p, hsa-miR-4709-3p, hsa-miR-106a-5p, hsa-miR-4643, hsa-miR-876-3p, hsa-miR-4755-3p, hsa-miR-300, hsa-miR-559, hsa-miR-574-5p, hsa-miR-219b-3p, hsa-miR-760, hsa-miR-651-5p, hsa-miR-514b-5p, hsa-miR-3160-5p, hsa-miR-4669,
hsa-miR-4483, hsa-miR-455-5p, hsa-miR-7706, hsa-miR-7850-5p, hsa-miR-4275, hsa-miR-550b-2-5p, hsa-miR-6500-5p, hsa-miR-6860, hsa-miR-561-3p, hsa-miR-548ab, hsa-miR-3622a-3p, hsa-miR-4736, hsa-miR-548ac, hsa-miR-302a-5p, hsa-miR-6853-5p, hsa-miR-3179, hsa-miR-5000-5p, hsa-miR-4774-5p, hsa-miR-29b-2-5p, hsa-miR-1285-3p, hsa-miR-302c-3p, hsa-miR-1181, hsa-miR-708-5p, hsa-miR-324-5p, hsa-let-7f-2-3p,
hsa-miR-891b, hsa-miR-6843-3p, hsa-miR-484, hsa-miR-33b-5p, hsa-let-7a-5p, hsa-miR-8064, hsa-miR-4719, hsa-miR-567, hsa-miR-1268b, hsa-miR-490-3p, hsa-miR-181b-3p, hsa-miR-4742-3p, hsa-miR-27b-5p, hsa-miR-301b-3p, hsa-miR-6809-3p, hsa-miR-6792-3p, hsa-miR-148b-3p, hsa-miR-6893-5p, hsa-miR-520h, hsa-miR-623, hsa-miR-548as-5p, hsa-miR-519e-5p, hsa-miR-6737-5p, hsa-miR-1304-5p, hsa-miR-6127,
hsa-miR-548x-5p, hsa-miR-105-5p, hsa-miR-346, hsa-miR-4753-5p, hsa-miR-93-5p, hsa-miR-7845-5p, hsa-miR-508-5p, hsa-let-7f-5p, hsa-miR-4701-5p, hsa-miR-891a-3p, hsa-miR-4759, hsa-miR-3622b-3p, hsa-miR-378a-3p, hsa-miR-4438, hsa-miR-4698, hsa-miR-4497, hsa-miR-4756-5p, hsa-miR-4708-5p, hsa-miR-519b-5p, hsa-miR-146a-5p, hsa-miR-1226-5p, hsa-miR-382-3p, hsa-miR-583, hsa-miR-373-3p, hsa-miR-301a-3p,
hsa-miR-3189-5p, hsa-miR-7158-5p, hsa-miR-3666, hsa-miR-185-3p, hsa-miR-30b-3p, hsa-miR-4633-3p, hsa-miR-216b-3p, hsa-miR-4420, hsa-miR-6808-5p, hsa-miR-5003-5p, hsa-miR-605-3p, hsa-miR-548k, hsa-miR-32-5p, hsa-miR-1255a, hsa-miR-20a-5p, hsa-miR-369-3p, hsa-miR-6508-3p, hsa-miR-548j-5p, hsa-miR-3135a, hsa-miR-6765-3p, hsa-miR-372-3p, hsa-miR-485-3p, hsa-miR-181c-5p, hsa-miR-7114-5p, hsa-miR-188-5p,
hsa-miR-4436a, hsa-miR-25-3p, hsa-miR-571, hsa-miR-4530, hsa-miR-4685-3p, hsa-miR-371b-5p, hsa-miR-4772-3p, hsa-miR-22-3p, hsa-miR-9-3p, hsa-miR-1234-3p, hsa-miR-6789-5p, hsa-miR-28-3p, hsa-miR-6871-3p, hsa-miR-6833-3p, hsa-miR-6873-5p, hsa-miR-4782-5p, hsa-miR-659-3p, hsa-let-7e-5p, hsa-miR-548b-3p, hsa-miR-6797-5p, hsa-miR-520f-3p, hsa-miR-4677-3p, hsa-miR-885-5p, hsa-miR-27b-3p, hsa-miR-518f-5p,
hsa-miR-320a-3p, hsa-miR-548au-5p, hsa-miR-548e-5p, hsa-miR-4432, hsa-miR-6081, hsa-miR-6071, hsa-miR-6819-5p, hsa-miR-1306-5p, hsa-miR-7155-5p, hsa-miR-593-3p, hsa-miR-449c-5p, hsa-miR-26b-5p, hsa-miR-541-3p, hsa-miR-4286, hsa-miR-4311, hsa-miR-125a-3p, hsa-miR-1266-3p, hsa-miR-96-3p, hsa-miR-491-3p, hsa-miR-3663-5p, hsa-miR-142-5p, hsa-miR-30a-5p, hsa-miR-761, hsa-miR-324-3p, hsa-miR-2682-5p,
hsa-miR-92b-5p, hsa-miR-4524b-3p, hsa-miR-4533, hsa-miR-3614-3p, hsa-miR-23b-3p, hsa-miR-1321, hsa-miR-5692b, hsa-miR-3652, hsa-miR-5094, hsa-miR-494-3p, hsa-miR-215-5p, hsa-miR-6743-5p, hsa-miR-4651, hsa-miR-4793-5p, hsa-miR-125a-5p, hsa-miR-6834-5p, hsa-miR-6078, hsa-miR-6783-5p, hsa-miR-4638-5p, hsa-miR-5699-5p, hsa-miR-6873-3p, hsa-miR-6760-5p, hsa-miR-1236-3p, hsa-miR-568, hsa-miR-5006-3p,
hsa-miR-455-3p, hsa-miR-548d-5p, hsa-miR-7107-5p, hsa-miR-548ad-5p, hsa-miR-889-5p, hsa-miR-548j-3p, hsa-miR-335-5p, hsa-miR-5590-3p, hsa-miR-320b, hsa-miR-10b-5p, hsa-miR-4257, hsa-miR-1913, hsa-miR-518c-5p, hsa-miR-23a-3p, hsa-miR-508-3p, hsa-miR-580-3p, hsa-miR-1-5p, hsa-miR-3190-3p, hsa-miR-21-3p, hsa-miR-518e-5p, hsa-miR-377-3p, hsa-miR-329-3p, hsa-miR-30d-5p, hsa-miR-520f-5p, hsa-miR-150-5p,
hsa-miR-1270, hsa-miR-6768-5p, hsa-miR-206, hsa-miR-130a-3p, hsa-miR-1178-3p, hsa-miR-6516-3p, hsa-miR-1261, hsa-miR-4317, hsa-miR-4796-3p, hsa-miR-30e-5p, hsa-miR-8080, hsa-miR-3616-5p, hsa-miR-151b, hsa-miR-6808-3p, hsa-miR-509-3-5p, hsa-miR-4300, hsa-miR-4797-5p, hsa-miR-425-5p, hsa-miR-3657, hsa-miR-7113-3p, hsa-miR-1910-3p, hsa-miR-143-5p, hsa-miR-4426, hsa-miR-4789-5p, hsa-miR-541-5p,
hsa-miR-4458, hsa-miR-581, hsa-miR-6754-5p, hsa-miR-133a-3p, hsa-miR-922, hsa-miR-483-5p, hsa-miR-873-3p, hsa-miR-670-3p, hsa-miR-7150, hsa-miR-4757-3p, hsa-miR-6829-3p, hsa-miR-500a-3p, hsa-miR-8072, hsa-miR-4435, hsa-miR-519a-3p, hsa-miR-432-3p, hsa-miR-204-3p, hsa-miR-363-3p, hsa-miR-520c-5p, hsa-miR-642b-5p, hsa-miR-7112-3p, hsa-miR-451a, hsa-miR-1226-3p, hsa-miR-93-3p, hsa-miR-526b-3p,
hsa-miR-548ar-5p, hsa-miR-34a-3p, hsa-miR-548aj-3p, hsa-miR-7110-3p, hsa-miR-1185-1-3p, hsa-miR-513a-3p, hsa-miR-9500, hsa-miR-454-5p, hsa-miR-4675, hsa-miR-6728-3p, hsa-miR-548a-5p, hsa-miR-613, hsa-miR-216a-3p, hsa-miR-590-5p, hsa-miR-212-3p, hsa-miR-4284, hsa-miR-3145-3p, hsa-miR-181b-5p, hsa-miR-451b, hsa-miR-452-5p, hsa-miR-3662, hsa-miR-4716-5p, hsa-miR-30c-5p, hsa-miR-148a-3p, hsa-miR-302d-3p,
hsa-miR-6507-5p, hsa-miR-5683, hsa-miR-548b-5p, hsa-miR-147a, hsa-miR-877-5p, hsa-miR-520g-5p, hsa-miR-192-3p, hsa-miR-6874-5p, hsa-miR-6085, hsa-miR-3672, hsa-miR-4735-3p, hsa-miR-9-5p, hsa-miR-4662b, hsa-miR-4524a-5p, hsa-miR-4645-5p, hsa-miR-5702, hsa-miR-889-3p, hsa-miR-920, hsa-miR-4649-3p, hsa-miR-3609, hsa-miR-488-5p, hsa-miR-4314, hsa-miR-552-5p, hsa-miR-6787-5p, hsa-miR-5698,
hsa-miR-29a-3p, hsa-miR-497-5p, hsa-miR-1207-3p, hsa-miR-520b-3p, hsa-miR-4753-3p, hsa-miR-2681-5p, hsa-miR-196a-5p, hsa-miR-3155a, hsa-miR-4739, hsa-miR-331-3p, hsa-miR-3162-5p, hsa-miR-6748-3p, hsa-miR-5007-5p, hsa-miR-6837-5p, hsa-miR-10b-3p, hsa-miR-6072, hsa-miR-5685, hsa-miR-4770, hsa-miR-4741, hsa-miR-367-3p, hsa-miR-6165, hsa-miR-378b, hsa-miR-3120-5p, hsa-miR-4647, hsa-miR-6786-5p,
hsa-miR-1185-2-3p, hsa-miR-6884-5p, hsa-miR-298, hsa-miR-3960, hsa-miR-3153, hsa-miR-3976, hsa-miR-1255b-5p, hsa-miR-4291, hsa-miR-3938, hsa-miR-5581-5p, hsa-miR-185-5p, hsa-let-7d-5p, hsa-miR-96-5p, hsa-miR-18b-3p, hsa-miR-1246, hsa-miR-3194-3p, hsa-miR-362-3p, hsa-miR-924, hsa-miR-5587-3p, hsa-miR-6129, hsa-miR-1914-3p, hsa-miR-4763-3p, hsa-miR-3915, hsa-miR-4277, hsa-miR-3649,
hsa-miR-5010-3p, hsa-miR-1303, hsa-miR-29b-3p, hsa-miR-1307-3p, hsa-miR-326, hsa-miR-549a-3p, hsa-miR-6726-5p, hsa-miR-4688, hsa-miR-6763-5p, hsa-miR-4467, hsa-miR-548f-5p, hsa-miR-6734-3p, hsa-miR-3135b, hsa-miR-5186, hsa-miR-518a-5p, hsa-miR-1271-3p, hsa-miR-766-3p, hsa-miR-373-5p, hsa-miR-6742-3p, hsa-miR-8052, hsa-miR-3117-3p, hsa-miR-8082, hsa-miR-103a-3p, hsa-miR-374a-3p, hsa-miR-5197-5p,
hsa-miR-6846-3p, hsa-miR-6721-5p, hsa-miR-5196-3p, hsa-miR-4531, hsa-miR-620, hsa-miR-548x-3p, hsa-miR-370-3p, hsa-miR-4514, hsa-miR-516a-5p, hsa-miR-4732-5p, hsa-miR-555, hsa-miR-34b-5p, hsa-miR-619-5p, hsa-miR-194-3p, hsa-miR-6811-3p, hsa-miR-125b-5p, hsa-miR-6736-3p, hsa-miR-223-5p, hsa-miR-4534, hsa-miR-642b-3p, hsa-miR-4731-5p, hsa-miR-548ah-3p, hsa-miR-7856-5p, hsa-miR-6812-5p, hsa-miR-556-5p,
hsa-miR-520c-3p, hsa-miR-8066, hsa-miR-323b-3p, hsa-miR-3678-5p, hsa-miR-7977, hsa-miR-3187-5p, hsa-miR-8069, hsa-miR-5692c, hsa-miR-3157-5p, hsa-miR-1293, hsa-miR-492, hsa-miR-3150b-3p, hsa-miR-4271, hsa-miR-4301, hsa-miR-19b-2-5p, hsa-miR-3941, hsa-miR-4725-3p, hsa-miR-548ap-5p, hsa-miR-8073, hsa-miR-4308, hsa-miR-1253, hsa-miR-522-5p, hsa-miR-338-3p, hsa-miR-216b-5p, hsa-miR-3648,
hsa-miR-3148, hsa-miR-665, hsa-miR-1193, hsa-miR-486-3p, hsa-miR-4316, hsa-miR-106b-3p, hsa-miR-513c-3p, hsa-miR-101-3p, hsa-miR-6780b-5p, hsa-miR-378d, hsa-miR-4779, hsa-miR-3924, hsa-miR-3934-5p, hsa-miR-1199-3p, hsa-miR-2113, hsa-miR-4695-3p, hsa-miR-210-3p, hsa-miR-4510, hsa-miR-6783-3p, hsa-miR-519b-3p, hsa-miR-6734-5p, hsa-miR-500b-5p, hsa-miR-18a-3p, hsa-miR-337-3p, hsa-miR-3161,
hsa-miR-3170, hsa-miR-199b-5p, hsa-miR-4306, hsa-miR-4282, hsa-miR-6133, hsa-miR-423-3p, hsa-miR-548am-3p, hsa-miR-4666b, hsa-miR-548z, hsa-miR-6715a-3p, hsa-miR-6858-5p, hsa-miR-4691-5p, hsa-miR-4646-5p, hsa-miR-34c-3p, hsa-miR-4748, hsa-miR-3191-5p, hsa-miR-297, hsa-miR-5189-5p, hsa-miR-668-3p, hsa-miR-137-3p, hsa-miR-6749-3p, hsa-miR-8074, hsa-let-7i-5p, hsa-miR-3180-5p, hsa-miR-6862-3p,
hsa-miR-6895-3p, hsa-miR-424-5p, hsa-miR-7109-3p, hsa-miR-5591-5p, hsa-miR-552-3p, hsa-miR-4469, hsa-miR-6503-3p, hsa-miR-302a-3p, hsa-miR-1343-3p, hsa-miR-6815-3p, hsa-miR-3134, hsa-miR-3120-3p, hsa-miR-195-5p, hsa-miR-4692, hsa-miR-582-5p, hsa-miR-92a-2-5p, hsa-miR-6866-5p, hsa-miR-197-3p, hsa-miR-6856-5p, hsa-miR-433-3p, hsa-miR-3908, hsa-miR-3916, hsa-miR-4679, hsa-miR-199a-3p, hsa-miR-6777-3p,
hsa-miR-5197-3p, hsa-miR-887-3p, hsa-miR-6852-5p, hsa-miR-6789-3p, hsa-miR-138-2-3p, hsa-miR-4252, hsa-miR-4768-5p, hsa-miR-612, hsa-miR-3123, hsa-miR-4676-5p, hsa-miR-6511a-5p, hsa-miR-454-3p, hsa-miR-6855-5p, hsa-miR-3147, hsa-miR-4743-3p, hsa-miR-519c-5p, hsa-miR-6773-3p, hsa-miR-193a-3p, hsa-miR-4803, hsa-miR-599, hsa-miR-186-5p, hsa-miR-4731-3p, hsa-miR-6832-5p, hsa-miR-543, hsa-miR-6894-3p,
hsa-miR-4784, hsa-miR-516b-5p, hsa-miR-4325, hsa-miR-548d-3p, hsa-miR-338-5p, hsa-miR-466, hsa-miR-3143, hsa-let-7c-5p, hsa-miR-4639-3p, hsa-miR-6833-5p, hsa-miR-671-5p, hsa-miR-490-5p, hsa-miR-4434, hsa-miR-3650, hsa-miR-944, hsa-miR-7106-5p, hsa-miR-4464, hsa-miR-143-3p, hsa-miR-6794-5p, hsa-miR-365b-3p, hsa-miR-3925-5p, hsa-miR-5006-5p, hsa-miR-5581-3p, hsa-miR-6514-5p, hsa-miR-579-3p,
hsa-miR-4279, hsa-miR-5580-3p, hsa-miR-3689a-3p, hsa-miR-5087, hsa-miR-8485, hsa-miR-3606-3p, hsa-miR-4703-3p, hsa-miR-550b-3p, hsa-miR-548i, hsa-miR-6780a-3p, hsa-miR-551b-5p, hsa-miR-92a-1-5p, hsa-miR-6864-3p, hsa-miR-642a-5p, hsa-miR-6862-5p, hsa-miR-24-3p, hsa-miR-214-5p, hsa-miR-1277-5p, hsa-miR-4660, hsa-miR-181b-2-3p, hsa-miR-548aw, hsa-miR-3199, hsa-miR-8083, hsa-miR-5693, hsa-miR-3689c,
hsa-miR-661, hsa-miR-30b-5p, hsa-miR-449b-3p, hsa-miR-4524b-5p, hsa-miR-6786-3p, hsa-miR-660-3p, hsa-miR-527, hsa-miR-133b, hsa-miR-4425, hsa-miR-8056, hsa-miR-654-3p, hsa-miR-4755-5p, hsa-miR-6746-5p, hsa-miR-3929, hsa-miR-32-3p, hsa-miR-4802-5p, hsa-miR-6830-5p, hsa-miR-3664-3p, hsa-miR-545-3p, hsa-miR-3133, hsa-miR-6891-5p, hsa-miR-5681a, hsa-miR-4695-5p, hsa-miR-365b-5p, hsa-miR-769-5p,
hsa-miR-17-5p, hsa-miR-550a-3p, hsa-miR-155-5p, hsa-miR-7111-3p, hsa-miR-1284, hsa-miR-1273h-5p, hsa-miR-4758-3p, hsa-miR-1298-5p, hsa-miR-892b, hsa-miR-422a, hsa-miR-625-5p, hsa-miR-548aq-3p, hsa-miR-30a-3p, hsa-miR-183-5p, hsa-miR-4701-3p, hsa-miR-130b-3p, hsa-miR-507, hsa-miR-138-5p, hsa-miR-6747-5p, hsa-miR-5582-3p, hsa-miR-3612, hsa-miR-3616-3p, hsa-miR-146b-5p, hsa-miR-4478, hsa-miR-200c-3p,
hsa-miR-4324, hsa-miR-5190, hsa-miR-383-5p, hsa-miR-155-3p, hsa-miR-181a-5p, hsa-miR-196b-5p, hsa-miR-3928-3p, hsa-miR-7703, hsa-miR-126-3p, hsa-miR-6764-3p, hsa-miR-30d-3p, hsa-miR-3919, hsa-miR-4664-5p, hsa-miR-520a-3p, hsa-miR-6500-3p, hsa-miR-3124-3p, hsa-miR-3972, hsa-miR-19b-1-5p, hsa-miR-203a-3p, hsa-miR-544b, hsa-miR-16-5p, hsa-miR-584-5p, hsa-miR-6894-5p, hsa-miR-218-1-3p, hsa-miR-6872-3p,
hsa-miR-511-3p, hsa-miR-129-5p, hsa-miR-135a-5p, hsa-miR-875-3p, hsa-miR-193b-5p, hsa-miR-520g-3p, hsa-miR-377-5p, hsa-miR-200b-3p, hsa-miR-4761-3p, hsa-miR-152-3p, hsa-miR-181d-5p, hsa-miR-4706, hsa-miR-7853-5p, hsa-miR-1180-5p, hsa-miR-2278, hsa-miR-384, hsa-miR-4801, hsa-miR-1468-3p, hsa-miR-4540, hsa-miR-5196-5p, hsa-miR-7114-3p, hsa-miR-342-5p, hsa-miR-7159-5p, hsa-miR-217-5p, hsa-miR-99a-5p,
hsa-miR-6884-3p, hsa-miR-513b-5p, hsa-miR-6832-3p, hsa-miR-5194, hsa-miR-3689b-3p, hsa-miR-3940-5p, hsa-miR-3605-5p, hsa-miR-4793-3p, hsa-miR-4640-5p, hsa-miR-410-5p, hsa-miR-593-5p, hsa-miR-6507-3p, hsa-miR-504-3p, hsa-miR-586, hsa-miR-4749-5p, hsa-miR-7161-5p

microRNA set: Acute myeloid leukemia
